apolipoproteins
Homo sapiens, Harmonizome dataset GeneRIF Biological Term Annotations

Set type: biological term
Association: gene-biological term associations from literature-supported statements describing functions of genes
Measurement: association by literature curation

Genes (22):
- ABCA1 (ATP binding cassette subfamily A member 1)
- ABCA7 (ATP binding cassette subfamily A member 7)
- ANGPTL3 (angiopoietin like 3)
- APOA1 (apolipoprotein A1)
- APOA2 (apolipoprotein A2)
- APOA4 (apolipoprotein A4)
- APOA5 (apolipoprotein A5)
- APOB (apolipoprotein B)
- APOC1 (apolipoprotein C1)
- APOC2 (apolipoprotein C2)
- APOC3 (apolipoprotein C3)
- APOE (apolipoprotein E)
- APOM (apolipoprotein M)
- CRP (C-reactive protein)
- EGF (epidermal growth factor)
- LPL (lipoprotein lipase)
- MSR1 (macrophage scavenger receptor 1)
- PON1 (paraoxonase 1)
- PPARG (peroxisome proliferator activated receptor gamma)
- SAA4 (serum amyloid A4, constitutive)
- TIMD4 (T cell immunoglobulin and mucin domain containing 4)
- UBIAD1 (UbiA prenyltransferase domain containing 1)
